Curated Gene Ontology annotations of one organism
Evidence codes: EXP inferred from experiment; IDA direct assay; IMP mutant phenotype; IPI physical interaction; ISS sequence or structural similarity

anchoring junction (cellular component, GO:0070161)
- HAP2 (Hapless 2): located in, EXP PMID:28238660; located in, EXP PMID:25155508

cell-cell junction (cellular component, GO:0005911)
- HAP2: located in, IDA PMID:28238660; located in, IDA PMID:25155508

cytoplasm (cellular component, GO:0005737)
- RPL11 (Large ribosomal subunit protein uL5): located in, ISS

nucleus (cellular component, GO:0005634)
- RPL11: located in, ISS

L-tyrosine catabolic process (biological process, GO:0006572)
- TFA (4-hydroxyphenylpyruvate dioxygenase): involved in, ISS

fertilization (biological process, GO:0009566)
- HAP2: involved in, IMP PMID:28238660

single fertilization (biological process, GO:0007338)
- HAP2: involved in, IMP PMID:25155508

4-hydroxyphenylpyruvate dioxygenase activity (molecular function, GO:0003868)
- TFA: enables, ISS

ADP-D-ribose binding (molecular function, GO:0072570)
- I6L8L7 (Poly(ADP-ribose) glycohydrolase): enables, IDA PMID:22673905

ADP-ribosylserine-[protein] hydrolase activity (molecular function, GO:0140292)
- I6L8L7: enables, IDA PMID:37268618

ATP hydrolysis activity (molecular function, GO:0016887)
- P10992 (Actin, macronuclear): enables, ISS

DNA binding (molecular function, GO:0003677)
- E6PBU9 (Ubiquitin-like domain-containing protein): enables, EXP PMID:21205638

GTPase activity (molecular function, GO:0003924)
- P41351 (Tubulin alpha chain): enables, ISS

fusogenic activity (molecular function, GO:0140522)
- HAP2: enables, IDA PMID:28238660

molecular adaptor activity (molecular function, GO:0060090)
- E6PBU9: enables, EXP PMID:21205638

phosphoglycerate kinase activity (molecular function, GO:0004618)
- PGK (Phosphoglycerate kinase): enables, ISS

poly(ADP-ribose) glycohydrolase activity (molecular function, GO:0004649)
- I6L8L7: enables, IDA PMID:37268618; enables, IDA PMID:22673905; enables, EXP PMID:23917065

protein binding (molecular function, GO:0005515)
- TWI1 (Piwi-related protein): enables, IPI with UniProtKB:Q230X8 PMID:19240163; enables, IPI with UniProtKB:Q22A77 PMID:20211138

Organism: Tetrahymena thermophila
